tremor
Homo sapiens, Harmonizome dataset HPO Gene-Disease Associations

An unintentional, oscillating to-and-fro muscle movement. (Human Phenotype Ontology, HP_0001337)

Link: http://compbio.charite.de/hpoweb/showterm?id=HP:0001337
Set type: phenotype
Association: gene-phenotype associations by mapping disease genes to disease phenotypes
Measurement: association by data aggregation

Genes (227):
AARS2, ABCB7, ABHD12, ADA2, ADAMTS13, ADAR, ADCY5, ADRA2B, AHI1, AIFM1, AMACR, ANO3, ANOS1, APTX, AR, ARL13B, ASAH1, ATCAY, ATM, ATP2B3, ATP6AP2, ATP7B, ATXN2, ATXN7, ATXN8,
ATXN8OS, B9D1, BAZ1B, BSCL2, C19orf12, CA8, CACNA1A, CC2D2A, CDKL5, CEP126, CEP41, CHD7, CLCN7, CLIP2, CNTN2, COQ8A, CP, CPLANE1, CSPP1, CTC1, CTSF, CUL4B, CYP27A1, DARS2, DCTN1,
DNAJC6, DPAGT1, DPM1, DRD2, DRD5, DUSP6, EIF4G1, ELN, ELOVL4, ERCC4, ERCC6, ERCC8, FBXO7, FEZF1, FGF14, FGF17, FGF8, FGFR1, FLRT3, FMR1, FTL, FUS, GALT, GBA2, GCH1,
GIGYF2, GJB1, GJC2, GOSR2, GRM1, GSS, GTF2I, GTF2IRD1, HESX1, HMGA2, HS6ST1, HTRA2, HYCC1, IL17RD, INPP5E, ITM2B, ITPR1, JPH3, KCNA1, KCND3, KCNJ10, KIF1C, KIF7, KISS1R, LEMD3,
LIMK1, LMNB1, LRPPRC, LRRK2, LYST, MAPT, MECP2, MFN2, MKS1, MMAA, MMACHC, MPZ, MT-CO1, MT-CO2, MT-CO3, MT-ND1, MT-ND4, MT-ND5, MT-ND6, MT-TF, MT-TH, MT-TL1, MT-TQ, MT-TS1, MT-TS2,
MT-TW, MTFMT, MYH14, MYO5A, NEU1, NIPA1, NPHP1, NSMF, OFD1, OPA3, PAH, PANK2, PARK7, PCBD1, PDE6D, PDK3, PDYN, PIGN, PINK1, PLA2G6, PLP1, PMP22, PNP, PNPLA6, POLG,
POLR3A, POLR3B, PPP2R2B, PRICKLE1, PRKN, PRKRA, PRNP, PROK2, PROKR2, PRPS1, PTEN, PTS, QDPR, RFC2, RPGRIP1L, SCARB2, SCP2, SEMA3A, SETX, SFXN4, SGCE, SLC12A6, SLC20A2, SLC30A10, SLC39A4,
SLC52A2, SLC52A3, SLC5A7, SLC6A3, SMN1, SNX10, SOX10, SPR, SPRY4, SPTBN2, STUB1, STXBP1, SYNJ1, TACR3, TAF1, TAT, TBL2, TBP, TCIRG1, TCTN1, TCTN2, TCTN3, TFG, TGM6, TH,
TIMM8A, TMEM216, TMEM237, TMEM67, TMEM70, TNFSF11, TNNT1, TOR1A, TPI1, TPP1, TRAPPC11, TSFM, TTC19, TTPA, TTR, TUBB4A, UBE3A, UCHL1, UROC1, VAPB, VLDLR, VPS13A, VPS35, WDR11, WDR45,
WDR81, WFS1
